BACE1
Homo sapiens, miEAA, NPInter mature

microRNAs (40):
hsa-miR-1248, hsa-miR-128-3p, hsa-miR-1293, hsa-miR-135a-5p, hsa-miR-135b-3p, hsa-miR-138-1-3p, hsa-miR-146a-3p, hsa-miR-183-3p, hsa-miR-205-3p, hsa-miR-216a-3p, hsa-miR-27a-3p, hsa-miR-27b-3p, hsa-miR-299-3p, hsa-miR-3156-5p, hsa-miR-3169, hsa-miR-3184-5p, hsa-miR-339-3p, hsa-miR-3681-3p, hsa-miR-384, hsa-miR-423-3p, hsa-miR-4265, hsa-miR-4279, hsa-miR-4287, hsa-miR-4290, hsa-miR-4296,
hsa-miR-4301, hsa-miR-4322, hsa-miR-495-3p, hsa-miR-497-3p, hsa-miR-499a-3p, hsa-miR-512-3p, hsa-miR-548u, hsa-miR-570-3p, hsa-miR-642a-5p, hsa-miR-645, hsa-miR-651-5p, hsa-miR-7-1-3p, hsa-miR-708-3p, hsa-miR-876-3p, hsa-miR-936
